regulation of ERK1 and ERK2 cascade
Homo sapiens, Harmonizome dataset GO Biological Process Annotations 2025

Any process that modulates the frequency, rate or extent of signal transduction mediated by the ERK1 and ERK2 cascade. (Gene Ontology, GO_0070372)

Link: http://amigo.geneontology.org/amigo/term/GO:0070372
Set type: biological process
Association: gene-biological process associations from curated gene annotations
Measurement: association by literature curation

Genes (224):
ABCA7, ACKR3, ADCYAP1, ADIPOQ, ADRA1A, AGER, ALKAL1, ALKAL2, ALOX15, ANGPT1, APELA, APIP, APOE, APP, ARHGAP8, ARHGEF5, ARRB1, ARRB2, BMP2, BMPER, BRAF, C5AR1, CALCR, CARD9, CCL19,
CCL21, CCL3, CCN2, CCR1, CCR7, CD36, CD4, CD44, CD74, CEACAM1, CHI3L1, CHRFAM7A, CIB1, CNKSR3, CRKL, CSF1R, CX3CL1, CXCL17, DAB2IP, DDTL, DENND2B, DLG1, DSTYK, DUSP10, DUSP15,
DUSP28, DUSP29, DUSP3, DUSP4, DUSP6, DUSP7, DUSP9, EGFR, EMILIN1, EPHA2, EPHA4, EPHA7, EPHB1, EPHB2, ERBB2, ERBB4, EZR, F2R, F2RL1, FBLN1, FBXW7, FERMT2, FFAR4, FGA, FGB,
FGF1, FGF13, FGF19, FGF21, FGF4, FGFR2, FGFR3, FGFR4, FGG, FLCN, FLT4, FN1, FPR2, FSHR, GAREM1, GAS6, GBP1, GCNT2, GLIPR2, GPER1, GPNMB, GPR183, GPR55, GSTP1, HAND2,
HLA-DRB1, HMGB1, HRAS, HTR2A, HTR2B, HTR2C, IAPP, ICAM1, IGF1, IL1A, IL1B, IL26, ITGB1BP1, KDR, LGALS9, LMO3, LYN, MAP2K1, MAP2K7, MAP3K12, MAPK3, MARCO, MFHAS1, MISO1, MOCOS,
MT3, MTURN, NAMPT, NDRG4, NECAB2, NEK10, NHERF1, NOD2, NODAL, NOTCH1, NOTCH2, NPNT, NRG1, NRP1, NRXN1, NTRK1, OPRM1, OR2AT4, P2RY1, P2RY6, PDE8A, PDE8B, PDGFA, PDGFB, PDGFC,
PDGFD, PDGFRA, PDGFRB, PDZD2, PHB1, PHB2, PKHD1, PLA2G2A, PLA2G5, PPP3CA, PRKCA, PRKCZ, PRKD2, PRXL2C, PSCA, PTK2B, PTPN1, PTPN11, PTPN2, PTPN22, PTPN6, PTPRC, PTPRR, PYCARD, RAMP3,
RANBP9, RAP1A, RAPGEF2, RASGRP1, RGS14, ROS1, RPS6KA6, RRAS, S100A7, S100A9, SACK1D, SCIMP, SEMA6A, SEMA7A, SERPINF2, SHC1, SIRPA, SLAMF1, SLC30A10, SMAD4, SPRED1, SPRED2, SPRED3, SPRY1, SPRY2,
SPRY3, SPRY4, STYX, SYK, SYNJ2BP, TEK, TGFB1, TGFBR3, THPO, TIPE3, TIRAP, TLR4, TNF, TNFRSF11A, TNFSF11, TNIP1, TRAF7, TREM2, VEGFA, VEGFB, WNK2, XBP1, YWHAZ, ZDHHC17
